Transcription elongation factor, TFIIS/CRSP70, N-terminal, sub-type
Homo sapiens, Harmonizome dataset InterPro Predicted Protein Domain Annotations

Link: https://www.ebi.ac.uk/interpro/entry/IPR003617
Set type: protein domain
Association: protein-protein domain associations by sequence similarity to domain signatures
Measurement: association by computational motif search

Genes (7):
TCEA1, TCEA3, ELOA2, ELOA, TCEA2, PPP1R10, MED26
